GO term: negative regulation of sevenless signaling pathway
Species: Drosophila melanogaster
Database: Gene Ontology annotations
Description: Any process that stops, prevents, or reduces the frequency, rate or extent of the sevenless signaling pathway.
Identifier: GO:0045873
Synonyms: down regulation of sevenless signaling pathway; down-regulation of sevenless signaling pathway; downregulation of sevenless signaling pathway; negative regulation of sev signaling pathway; negative regulation of sevenless signalling pathway
Parent terms: is a negative regulation of signal transduction; is a negative regulation of cell fate commitment; is a regulation of sevenless signaling pathway; is a negative regulation of R7 cell differentiation
Regulates: negatively regulates sevenless signaling pathway
Aspect: biological process
Evidence codes: IDA direct assay; IGI genetic interaction

Genes annotated directly (5):
- alph (alphabet): involved in, IGI with aop PMID:16600208
- cdi (center divider): involved in, IGI with boss PMID:17118962; IGI with sev PMID:17118962
- RasGAP1 (Ras GTPase activating protein 1): involved in, IGI with sev PMID:1547500
- sl (small wing): involved in, IGI with sev PMID:9811587
- Socs36E (Suppressor of cytokine signaling at 36E): involved in, IGI with sev (part of negative regulation of R7 cell differentiation) PMID:19083999; IDA (part of negative regulation of R7 cell differentiation) PMID:20980384
